Disease: Dubin-Johnson syndrome
Species: Mus musculus
Database: Alliance of Genome Resources disease annotations
Description: A bilirubin metabolic disorder that involves elevated levels of unconjugated bilirubin without elevation of liver alanine transaminase and aspartate transaminase enzymes as a result of the deficient ability of hepatocytes to secrete conjugated bilirubin into the bile.
Identifier: DOID:12308
Synonyms: ABCC2-RELATED CONDITION; ABCC2-RELATED DISORDERS; chronic idiopathic jaundice; chronic idiopathic jaundices; DJS; HBLRDJ
Parent terms: is a neonatal jaundice; is a Hereditary Hyperbilirubinemia
Evidence codes: IEA electronic annotation; TAS traceable author statement

Associated genes (5):
- Abcc2 (ATP-binding cassette, sub-family C member 2): implicated via orthology, IEA based on ABCC2 (Hsa)
- Abcc3 (ATP-binding cassette, sub-family C member 3): marker via orthology, IEA based on Abcc3 (Rno)
- Rdx (radixin): implicated, TAS (Rdx<tm1Sts>) PMID:12068294
- Slco1a1 (solute carrier organic anion transporter family, member 1a1): marker via orthology, IEA based on Slco1a1 (Rno)
- Slco1a4 (solute carrier organic anion transporter family, member 1a4): marker via orthology, IEA based on Slco1a4 (Rno)
